GO term: epinephrine biosynthetic process
Species: Sus scrofa
Database: Gene Ontology annotations
Description: The chemical reactions and pathways resulting in the formation of epinephrine, a hormone produced by the medulla of the adrenal glands that increases heart activity, improves the power and prolongs the action of muscles, and increases the rate and depth of breathing. It is synthesized by the methylation of norepinephrine.
Identifier: GO:0042418
Synonyms: adrenaline biosynthesis; adrenaline biosynthetic process; epinephrine anabolism; epinephrine biosynthesis; epinephrine formation; epinephrine synthesis
Parent terms: is a epinephrine metabolic process; is a catecholamine biosynthetic process
Aspect: biological process
Evidence codes: IBA biological aspect of ancestor; IEA electronic annotation

Genes annotated directly (2):
- PNMT (phenylethanolamine N-methyltransferase): involved in, IEA
- TH (tyrosine hydroxylase): involved in, IBA; IEA
